intracellular cAMP-activated cation channel activity (GO:0005222)
Mus musculus, miEAA, GO Annotations indirect mature

microRNAs (9):
- mmu-miR-129-5p
- mmu-miR-1897-5p
- mmu-miR-1950
- mmu-miR-199a-5p
- mmu-miR-3074-5p
- mmu-miR-337-3p
- mmu-miR-362-5p
- mmu-miR-5124a
- mmu-miR-541-5p
